testosterone propionate
Homo sapiens, Probes & Drugs

Targets (12):
- AR (androgen receptor): agonist; biochemical pActivity 9.6; cellular pActivity 8.68; drug target
- CYP17A1 (cytochrome P450 family 17 subfamily A member 1): cellular pActivity 7.25
- CYP2C19 (cytochrome P450 family 2 subfamily C member 19): biochemical pActivity 5.0
- CYP2C9 (cytochrome P450 family 2 subfamily C member 9): biochemical pActivity 4.9
- CYP3A4 (cytochrome P450 family 3 subfamily A member 4): biochemical pActivity 5.9
- FFP: biochemical pActivity 4.75
- LMNA (lamin A/C): biochemical pActivity 8.1
- NR1I2 (nuclear receptor subfamily 1 group I member 2): biochemical pActivity 5.16
- NR3C1 (nuclear receptor subfamily 3 group C member 1): biochemical pActivity 6.96
- OPRK1 (opioid receptor kappa 1): biochemical pActivity 5.11
- PGR (progesterone receptor): biochemical pActivity 6.48
- TSHR (thyroid stimulating hormone receptor): biochemical pActivity 4.8
